# MAPK14 (mitogen-activated protein kinase 14)

Organism: Homo sapiens
Source: KEA3, PhosD.All library
Content: substrates predicted by PhosD

Predicted substrates (1871):
MAP2K3, IRS4, TBX5, OXSR1, ZNF83, VRK2, TNFRSF25, IL22RA1, NINL, NONO, ELK3, CABP1, HSPB2, NGFR, ARRB1, FOXA1, CASP1, NEDD4L, CDYL, TFCP2, BPTF, ADAMTS4, CFLAR, XBP1, UPF3A,
PPP5C, COP1, SRP72, GRB2, NCF2, ZNF623, CRIP2, ZBTB17, DLG3, SMAD6, DOK4, HNF1B, CREB3, PIAS4, NEURL1, NUB1, FHL1, NFE2L1, PHF21A, POGZ, ZNF668, DOCK9, RGS13, ZNF638, GATAD2A,
GMCL1, LRIG1, TTK, CCND3, DARS1, TRIM5, RDX, TLN1, FYN, PTPRJ, HBP1, ZNF383, ARHGDIA, KCNB1, NFATC4, AR, E2F8, SH2D1B, NCK1, CARD8, SETD7, SNRNP35, CUX1, GTF2H1, SMYD3,
CACYBP, CBX5, KCNG2, RPL23A, OBI1, NUDCD3, NFIC, MAP3K10, RBM7, GAS7, ARHGEF5, VASP, IL4R, KHDRBS3, ESRRG, RCHY1, DAB2, CCNA2, TCF7L2, HOXC11, PKN1, KLHL8, SF3B4, NUMB, CD79A,
PTBP2, RBM25, MAPK1, MALT1, IL12RB2, CREM, HMGB1, ALCAM, PTPN5, FOXO3, MAPK8, CDC14B, PPM1F, NFATC3, ZBTB18, KLF13, DHX34, ADAM10, KCNIP3, VCAM1, KCND3, CPNE7, SRF, RARG, SPEN,
SPTAN1, DEDD2, ZNRF2, ZEB1, RCN2, ZNF217, DUSP22, CTCF, NR0B1, PBK, KMT2D, CIRBP, ZNF135, MAPK14, HNF1A, KIF1A, APTX, DUSP23, NUCLEOLIN, ROBO2, MARF1, SP2, CISH, ATF3, FGFR1,
NLRP1, RNF11, SSB, LEMD3, PRKCG, IRF9, EEA1, IGF1R, HINFP, TAF1, ZNF318, STUB1, ADAM2, MSN, GRK2, CASD1, NXF2, UNC5CL, RELA, TRIM22, CRYAA, MLLT10, AKT2, PAK5, DPF2,
HCFC2, H1-1, SIRPB1, TWIST1, PVR, LPCAT1, MTA1, UBTF, KLF5, FCHSD2, STAP2, GRB7, RBM47, CAPN2, CUL4A, OSTF1, MEF2C, AURKB, CELF1, NOD2, PDX1, HSH2D, KDM5C, SRPK2, COPS3,
SCML1, SEMA3B, TAB2, MAP2K7, LRPPRC, CSNK2A1, CDC23, MAP4K5, CPSF6, MTOR, ZMAT3, CREBBP, SOS2, VEZF1, PCGF6, PAX5, ALK, TJP2, FGR, SOX9, ZNF77, MAPKAPK2, SNX9, CBLB, DOCK4,
PTPRT, TYK2, LIMCH1, GTF2B, IL6R, TRRAP, NMI, P4HA1, CSF2RB, SPOP, FNDC3B, EIF1AD, ELF1, DZANK1, PIM2, BCL2, PTPN7, CALB1, ROR1, IFIT5, KCNG1, STAT4, MAPK4, SRSF4, BBX,
RBM41, ATR, FHL3, SMAD4, ZNF556, UBQLN2, NOSTRIN, ONECUT1, SMAD7, ZNF696, MAPK8IP2, FIS1, PTPN3, FOXP1, NR1D2, PRMT2, SHB, HES1, CCNT2, SYNCRIP, PTPMT1, KSR1, DUSP26, ZNF770, MAPK15,
CUL1, PHF3, RSPRY1, SOCS1, HNRNPK, CRADD, MAP3K8, SORBS1, SORBS2, ARAP1, RANBP3, ETV6, HSPG2, BMI1, VRK1, RASGRP3, UBE2K, MEF2A, EXOC8, NFKB1, NUP62, FRK, MYH9, YBX1, SLC9A1,
ZNF281, IRX1, ABR, EGFR, BCL2L2, RNF141, TFDP1, MARCHF2, PRKD1, POU1F1, FUBP1, SLC9A5, AEBP2, HECW2, MEOX2, MYO9B, MAX, NR5A2, DNM1, UBQLN4, SYT1, MAPK12, NR2F1, HOXC10, BIRC2,
DLG1, MLXIP, TRIM62, NR1H2, RNASEL, ZNF165, NUAK1, SP1, SRBD1, PIM1, KCNS3, ZNF528, UBXN1, MTHFSD, TGFBR1, CIT, RCVRN, E2F5, TONSL, GPATCH8, RPS6KB1, TP53RK, DYRK1B, ZBTB16, STAB2,
ALYREF, IL12RB1, CDC42SE2, RING1, BRD4, HSPB8, PRKCB, HNRNPR, EZH1, KMT5C, CALU, USP39, PLEKHF2, TTC33, SRSF9, NEB, DNAJC7, GPS1, SQSTM1, RBPMS, PTP4A1, KIFBP, EZR, KHSRP, NCAM1,
E2F4, DROSHA, HMG20A, RBSN, ZFP91, LCK, PPFIA1, HIPK2, SMARCE1, HCK, BRCA1, CBX1, ZBTB46, FCGR3A, RPA2, CASP3, ZBTB43, TLK1, MNAT1, MEX3D, DPF3, PLEKHA1, CEBPD, PRKDC, MAPK7,
TARDBP, RPS3, SFPQ, GJA1, FLI1, GTF2H2, RNF39, EGR1, SUV39H1, TXNIP, ZBTB1, RAB11FIP5, ADAP1, MTF2, IRF3, CD3E, RBM14, WEE1, PLCB1, NR1H4, RCOR3, EIF1AX, UNC45A, IFNGR1, FN1,
MYOD1, HNRNPA1L2, MST1R, ZBTB41, KMT5A, GTF2E2, C2CD2, ZNF483, SCYL2, OGT, HNRNPH1, SYVN1, ZMIZ1, CHUK, RIOK1, FASN, MAP3K13, TRAIP, FOXC1, EWSR1, RBM28, MAP3K14, RAVER1, DOK5, MTMR4,
CSTF2, NBR1, RBM4B, CREB3L2, RAB11FIP2, SH2D3C, ASCC1, KAT7, STAU2, NR3C2, PTPRZ1, OBSL1, CEACAM1, PHF8, CCNT1, TCF12, KDM4A, RIPK1, TIAM1, RNF213, DOK2, TRIM28, TBC1D4, NPAS2, RFX3,
ARHGEF6, NABP2, MAP3K7, APBA3, RANBP2, CBLC, JAK2, BAIAP2L1, ZIC2, BARD1, MYL11, RASGRF1, IGF2BP2, DNMT3L, PTPRB, CD8B, ARIH2, SARS2, PAPPA, RNPS1, LMO4, IGLL5, GATA4, PACSIN3, SMARCC2,
SOS1, MATR3, CSNK2A2, SKP1, CDC16, ROS1, MIER1, ZNF451, HCN3, ERBB2, CASP10, NEDD9, SMURF1, HNRNPH3, CPSF7, RNF41, MSC, SNIP1, TRIOBP, BTK, UBE4A, HSPB1, ZNF227, TADA2B, NR4A2,
ELAVL1, E2F2, PRKG1, MLX, SPTBN1, SREK1, WT1, MAFF, FOXN2, SF1, CDK8, TSSK4, JUND, RPS6KA1, GTF3C3, PTPRN2, CD19, CCNC, S100A11, CSNK1E, ZNF496, BAZ2B, MAP4K4, RARA, IRAK1,
PIK3R2, TPPP, MYLK2, STAT1, ARHGDIB, RNF34, TRIP10, UBASH3B, ZAP70, FADD, SYK, SRSF3, TFE3, STK35, NEK2, RGS22, TRIM29, KCNV1, BRF1, NKX2-1, PIK3CA, MORF4L1, ENC1, KLF4, NR2C1,
CAMK2D, CAPN3, GLI2, WNK3, BAZ1B, RNF20, FLNB, PIP4K2B, ZBTB9, ARNT, RNF149, HPCAL1, SH3PXD2A, NTRK2, S100A2, LCOR, NR2E3, RNF111, S100A10, APPBP2, CRELD2, MPP1, RBL2, DNMT3B, FHL2,
STAT2, CUL9, CBX3, ZHX2, BMP1, PRP4K, MYBPH, TRIP6, SGK1, CCNA1, CABLES1, PDLIM1, SREBF2, ZNF142, CDK1, KCNV2, ARHGEF7, SMG1, PLD1, RPA3, USF2, S100A8, FOXJ3, SLA, THRB,
RLIM, ING5, UBASH3A, SRC, ABI3BP, CDC27, PIK3CB, RIN1, PEA15, NOXA1, BMP2K, MPHOSPH8, IFI16, MYB, TJP1, MAP3K12, PLAGL1, UBQLN1, FCGR2A, ZFPM1, LRSAM1, ADNP2, PSMD6, BIN1, MYC,
CENPB, ARHGEF15, DAG1, SRSF5, RUNX1, LARP1, PAN3, PSPC1, TCF3, PTPRR, DOK6, ZFPM2, KCTD12, FNBP1, NR0B2, NIN, ING3, IL27RA, HNF4A, HPCA, AHR, DEDD, PPP1R8, PLCG2, PECAM1,
ATF6, PRKRA, FES, RBM23, MYL6, ASAP2, RARB, TRA2A, TRPC1, REPS2, LARP4B, KDM6A, DGKZ, GJA3, STK16, CEBPB, ZXDB, CBX6, HSF4, PLEKHA4, SUV39H2, FNDC3A, SYNJ1, FARP1, MAP3K1,
NCOR1, NOMO1, AXIN2, TIAL1, AKT3, PTPN22, RAI1, LILRA3, NCK2, NSD1, KMT2E, PHC1, ROBO1, LPCAT4, EPHB4, PRKAA2, BRPF3, CPNE3, PRKCD, CRLF3, CREB3L1, PHC2, NMT1, UNC119, BNC2,
CSDE1, MTA2, PARP10, REL, STK4, RORA, PRAM1, CCNB1, PTPN18, SH2B3, MICAL1, PRMT3, HSF1, ETS1, PDGFRA, RIOK2, DHX9, DEF6, SLA2, CXXC1, RNF212, KIF1B, IGFBP3, MIDEAS, STK3,
RET, FKBP9, JADE1, DARS2, STK26, FOXH1, NAPG, AXIN1, SNAI1, RFX1, SAMD4B, RBBP6, RNF183, PAK2, CRKL, ZNF426, FOXG1, KLC4, DDIT3, MAPKAPK3, KHDRBS2, MAFG, GTF2E1, MAP4K1, CEBPA,
PTPRG, CAMKK2, BRAP, ANAPC2, ABL2, AIP, ZHX1, CASP6, ATAD2, TNS4, PRPF6, CSRP1, BRD2, KDM4B, FLNA, STRADB, ZNF573, DUSP7, STK38, CCNE1, DHX8, OAZ2, ATF1, TDRD3, ZNF24,
MCM5, HLX, HOXA7, KLF6, SNAI2, SETD6, CUL5, CAMK2G, ZFYVE16, E2F3, RELB, SPDEF, ANOS1, ZNF664, SCN8A, RBMX2, PTK2, CHD3, PRKCI, HNRNPD, HGS, CCNK, MAP2K2, KCTD9, VSIR,
ZNF92, EZH2, KAZN, TGM2, TRADD, TRIM59, GRAP, ZNHIT6, NTRK3, SHANK1, MYL6B, RALYL, JUN, PTK6, DTNB, ZNF532, CD4, RBAK, ZNF264, EPS15, ARHGAP9, S100B, SPTA1, SP3, DDR2,
ARRB2, IVNS1ABP, AKAP8, IFNGR2, RBM17, TCF20, BTBD3, EIF2AK4, GSK3A, PIP4K2A, SOX18, CHD4, IRF8, MARCHF6, C2CD5, PRKCA, ZNF554, STAP1, ZNF398, SHOX2, NOXO1, ZCCHC14, NCS1, WAS, ERBB4,
TFDP2, H1-2, ZNF184, ATXN1, GATA1, MYOG, TRIM33, MKRN1, DNMT3A, ZNHIT3, PCBP2, RBX1, ETS2, UHRF2, KMT2A, SRPK1, ISL1, WASL, MAOA, PKMYT1, S100A6, SKAP1, ATF7, RNF25, RB1,
TCF4, PDZD8, MAPKAPK5, APPL1, YES1, U2AF1L4, HIPK1, SNRNP70, TRIB3, PAX8, PKN2, FGFR4, STK24, MKNK2, ZNF76, NLK, MYEF2, EHD3, HCLS1, SSH2, BATF, TP53, RNF126, NSD2, HACD3,
IKBKB, TRIM25, PHF1, NCOA2, CDK11A, KCTD5, HDAC6, PHKG2, SMARCA4, CHP1, MKI67, EIF2S1, LIMS1, RBM15, MYCN, ANK2, ZBTB33, NFE2L2, ZBTB14, BATF3, LPP, ZCRB1, PYCARD, HOXB1, COPS2,
PTK2B, ETV5, CHEK2, MGA, ERBB3, XIAP, MSL2, RUNX2, ZNF395, BRAF, ITSN1, RANBP1, PLK3, ING2, MAST1, CCNY, CASP7, CAMK2A, KAT5, GRAP2, BMPR2, ZNF775, CREB3L3, MSX2, MLLT6,
ELF2, IFNAR2, TTC27, PIK3CG, NR2F2, POU4F2, MDM4, MLXIPL, LEF1, S100A4, FEM1A, NUP153, TNKS2, SRGAP1, ZBTB2, CREB5, CDK2, ESR2, DAZAP1, CLTC, FLG, CCND2, ARHGEF2, NRBP1, PIK3R3,
ZBTB20, NFX1, RAD23A, TBK1, CNOT4, EP300, EPB41, PABPC1, APBB2, RBFOX2, AXL, SH2B2, TRIM8, PRKCQ, ZNF714, ATM, TRIM37, SH2B1, RBPJ, PSMC3IP, LYN, MGRN1, NBN, RNF40, FGFR3,
RIN2, THRA, LRRK2, TRIM45, RPS23, IKBKE, KLHL24, CEBPE, ING1, PLCH1, PPM1D, L3MBTL1, NOL3, ELK4, USF1, METAP2, TOPORS, PABPN1, ZNF329, SH2D2A, SHC3, RERE, PLA2G4B, TNFRSF10B, RIPK2,
SOCS6, ATF4, PATZ1, ZNF561, FXR1, HES6, INSR, MYO1F, PLA2G4A, CD2AP, FURIN, CD79B, MCM3AP, PDLIM2, HOXA5, TNC, PBX2, MDC1, SPTBN4, IFNAR1, PHF10, FRS2, DOK1, SPRED2, SH2D1A,
EPOR, BCL6, IRF2BPL, NEO1, KLF2, PHLPP1, SMAD5, NFIX, OSBP2, DUSP5, CD47, DUSP11, ELAVL3, RAF1, KAT6A, BCL2L1, RASA1, RPS2, EFCAB6, ZFR, ROCK2, LTN1, MTA3, DLG4, CRELD1,
TBX3, NAPB, ZNF746, TLK2, DYRK1A, CASP8, RPS6KA3, ITCH, GAB2, TRIM38, KDM5B, ZNF212, TRERF1, TTC3, ELAVL4, ANK3, TMEM63B, ATF2, LGALS3BP, SHC4, JDP2, RBL1, SETD2, SAMD1, HNRNPA1,
PTGES3, EFCAB14, USP3, YBX3, ZBTB3, MAP3K11, PABPC4, RREB1, KCNB2, POU2F2, EPHA5, DCC, RYK, SMAD2, EIF3A, NFATC1, S100A7, LRP1, SRSF6, MAPK8IP1, PBX1, GAB1, PTPN6, PPTC7, FOXO1,
SMAD3, ZNF543, FOXL2, CSNK1G3, CHFR, MATK, CABLES2, STAT5A, DUSP16, VAV3, UBAP2L, RNF181, IL6ST, IRF2, PDGFRB, BLNK, LRRK1, BCL6B, GATA2, CASK, INPPL1, ZBTB7A, MSX1, PAX2, MPZL1,
MNMIP1, TC2N, FOSB, SMG7, PTBP3, OSBPL11, LEPR, NXF1, RNF128, SETD3, CDC42SE1, GTF2F2, TTC5, RUNX3, CCAR1, CBL, RNF6, ERG, KDM2B, BCAR1, LZTR1, RBM39, NCOR2, RABGAP1, ERF,
PTPN23, PIAS3, INPP5D, APBA2, KLHL3, CAPNS1, AFAP1, IRF1, CSNK1G2, NF2, RNF14, KSR2, SRI, JUNB, CDC42EP4, MNDA, RBM10, KAT2A, MAFA, PTPN12, RAPSN, VAV2, RMND5B, ARID4A, HLCS,
NLRC4, PASK, CRK, APBB3, USP24, VAV1, GBE1, NR3C1, TGIF1, RXRA, APBB1, TRIM21, LARP4, ARNT2, PIP4K2C, SSH1, IQSEC2, ADAM15, EPAS1, FMR1, SPOCK1, NFKB2, BRD3, CPNE8, FOXN3,
POU5F1, S100A1, CHD1, CDK12, NOD1, IBTK, RNF138, NUMBL, MUL1, TRIM2, TBC1D9B, VPS13D, SHE, FLT1, PACSIN2, MAP2K4, NR1I2, DGCR8, SMARCA1, TAB3, MECOM, SCMH1, MAPK10, CRYAB, USP22,
FKBP14, ZNF8, PTPRS, PDLIM5, PXN, NUCB2, PARN, IRS1, NCOA1, CTTN, FKBPL, PIK3C2A, ZBTB7C, TRIM65, PTPRE, PLCB2, PPP1R13L, CUL2, ESR1, CTR9, SLC9A6, YY1, KMT2C, GHR, HNRNPC,
CSNK1A1, RPL8, SH2D3A, KDM6B, RFWD3, ATF7IP, WWP1, TAB1, FKBP5, BRD10, RNF19A, PPP3R1, NUAK2, ZBTB32, TGFB1I1, EIF5A, ZNF529, FGD1, NET1, ADAM17, EIF4B, CREBL2, BIRC3, PCBP1, SHQ1,
KAT2B, CASP9, EPB41L2, KCNG3, SUPT6H, BACH1, RNF31, BMPR1A, PTPRK, PCGF2, WWP2, ILK, DEPDC1, PLK1, DAPK3, IL2RB, RALY, MCM7, COPS4, RIPK3, HNRNPA3, HLA-B, ATXN7, IGF2BP1, MRPS5,
HNRNPA2B1, RHOXF2, RPA1, HLA-A, PRKACA, PRKAA1, PROX1, MEX3C, ZHX3, ZEB2, SLC25A12, E2F1, DAB2IP, CASP4, PLAG1, RNF144B, PER2, IGSF21, MYL9, PTPN4, EPHB2, GCA, TNIK, PRDM16, DUSP6,
ARHGEF11, GSK3B, SGSM3, DBNL, ILF3, RBMX, TRAF6, PPP2R3A, NR1I3, FAS, AIF1L, RPS6KA6, RBMS1, MIS18BP1, EPB42, SH3BP2, TNFRSF1A, SAMD9, HLTF, PJA2, SOX4, CILK1, FCGR1A, OGA, CD3D,
ZNF91, SH3KBP1, PSMD11, MAP3K20, ST13, JAK1, PPID, TES, GJA5, CLK3, PTPRF, DVL2, OSBP, FOXJ2, KDM5A, SREBF1, CCNH, CSNK1G1, CDK5, MAPK11, PUF60, PTBP1, KLHL9, ARHGEF17, TNK2,
KMT2B, MCM4, PPFIBP1, EIF2AK2, IRS2, PHLDA1, EPB41L3, SIK1, DUSP15, PRDM4, ZNF10, GRB14, MAP2K1, S100A9, HOXB13, CD22, DMAP1, CEP120, FOS, MNT, KRR1, PPARA, FGFR2, TESC, ZNF773,
MAPK6, PTPRO, RNF115, JADE3, CCNG1, SHC1, TP53BP2, MAZ, PTPN1, LSR, SUZ12, TP63, CHEK1, SOCS7, ZMYND11, MYF6, SLC25A23, FHL5, UBE4B, CAPN1, ING4, MYL3, TAL1, ANKFY1, GAK,
CDK7, ZFYVE9, SAFB, HECW1, PAX6, BMX, PAK6, UBR1, KLC1, HNRNPM, STK39, PRDM1, EPM2A, SPI1, TRIM39, NR4A1, SMYD2, UBP1, PPARG, KEAP1, AMFR, SLK, MTMR2, SCAF4, TTN,
PRKCZ, B2M, FOXO4, SH3BP4, NFIA, ZNF385A, TRAF2, RNF2, RPS6KB2, MYD88, PIK3C2B, KDR, MARK2, BRD7, PML, MEIS1, PRKCE, THOC1, FUS, KLF9, SRSF7, CHP2, EP400, ACVR1B, AHRR,
NAT10, STAT5B, HNRNPL, ZNF234, TRPV5, MAPK3, NR1H3, MEF2D, SLAMF6, F11R, DUSP28, EPB41L1, BLK, USP13, EHMT1, TNS1, CDK4, TRIM27, SPRED1, NEK6, POLR3F, CREB1, NR2C2, EHMT2, CNTN2,
HIF1A, GFI1, KCNH1, PRDM2, CBLL1, MAFK, TAPBP, SOX2, ACTN4, SLC25A13, ACIN1, KIT, NMT2, SATB2, NFIB, CSNK1D, ANKS1A, POT1, U2SURP, TRIM68, NFIL3, NABP1, STAT3, WNK1, DTX3L,
JAK3, FCGR2B, EFHD2, KLF11, FXR2, DUSP9, AURKA, NPLOC4, TERF1, SH3GL2, SMARCA2, LATS2, TAOK2, KAT8, DMTF1, AKAP13, IL1RAP, MKNK1, DUSP19, PDCD11, RYBP, RFFL, TOX4, PLD2, FOSL1,
NCOA3, ITPR1, LARP1B, MAK, NKRF, CAMK4, MAPK9, EPHA2, ZNF200, OSBPL3, SART3, PLEKHA5, SH3GL1, NR2F6, FKBP4, RIOK3, APAF1, PTPN2, TNFRSF10A, GRB10, IRF7, RAD23B, SRSF8, CEBPG, ZNF562,
CASP5, DPF1, EIF3E, E2F6, MET, HSF2, ROCK1, USP33, TRIM24, PPM1A, DYSF, ACAP3, CDK6, SH3RF2, SMAD1, CD3G, EPS8, YOD1, UHRF1, CCND1, PPARD, CACNA1A, KCMF1, CDK9, PDCD6,
PTP4A3, STAU1, HMGB2, BAIAP2, NOMO2, RPS6KA4, MYCL, IL23R, QKI, NRG1, SNRPA, KDM1A, ZNF282, MAP3K3, RASSF1, STAT6, EPB41L5, PDLIM7, ZNF800, ELK1, DUSP10, ADAM23, STIP1, UHMK1, CHD9,
CELF2, MYNN, PNPLA2, FOSL2, PDPK1, H1-5, ZFHX3, STK11, KHDRBS1, PRKD2, CHD8, PGR, SHANK3, HUWE1, MID1, PJA1, TMTC4, TFAM, RFX4, MXD4, FYB1, GTF2F1, TOLLIP, WDFY1, LIMK1,
DUSP3, MAP2K5, EHD2, RAPH1, EPHA3, ECT2, MXD1, ACTN1, TNS3, ENAH, ZNF420, RUSC2, RGS19, NLRP10, HNRNPAB, STYK1, H1-6, CDK3, CUL3, ESRRB, TAF15, ZBTB7B, SVEP1, TRAF3, CALML3,
RXRB, POLR2G, TGFBR2, MAP2K6, KARS1, PACSIN1, PIDD1, EPB41L4B, PHF20, COPB2, SMURF2, ASAP1, CLTCL1, RBM33, SEL1L, EEF2K, BCR, ZNHIT1, KCNG4, BRD8, PA2G4, HNRNPA0, AIMP1, TGIF2, BSG,
G3BP2, CSK, IL2RG, CBX4, VDR, CASP8AP2, CDK11B, ITGB4, NUCB1, SORBS3, PAK1, CBX8, DNM2, SMARCA5, AHI1, PLCG1, ZNF436, LINGO1, SCAF11, PTPN11, FER, SEMA4D, MAPK13, POU2F1, BCL10,
CYTH2, TNFRSF21, RPS24, SLMAP, EMX1, CXADR, ZNF362, G3BP1, PPARGC1A, RGS4, FCRL3, HCFC1, PNPLA6, ESRRA, ZNF521, RPS6KA5, TFAP4, SLC9D1, SRSF10, SH3D19, BDP1, CUL4B, CCNJ, RPS6KA2, ABL1,
EHD1, ICAM1, POGK, ZNF512B, BAZ1A, CARD11, TWIST2, RGS3, SF3A2, SNTB2, ZNF35, ITK, FKBP8, HIC1, ZYX, NAA25, ITSN2, SGK3, CHD5, BIRC7, CREBZF, AKT1, MITF, SRSF1, TP73,
KLHL12, ZNF366, ADAR, BACH2, RNF5, DVL1, GRK5, SRSF2, HNRNPDL, MTMR6, LIFR, SAFB2, CASP14, SHC2, ZNF148, SPARCL1, STAM2, LCP2, LIMA1, F3, KDM2A, TEC, PLAGL2, TRIB1, IL7R,
RBCK1, KLC2, CASP2, NR5A1, ZNF33B, SAMD9L, ZSCAN31, BTBD2, PIK3R1, ANKS1B, DAPK1, HNRNPF, CDK14, HIPK3, IGF2BP3, EPRS1, SMARCC1, EBI3, SH3GL3, U2AF1, U2AF2
